# negative regulation of t cell apoptotic process

Organism: Homo sapiens
Source: Harmonizome dataset GO Biological Process Annotations
Set type: biological process
Association: gene-biological process associations from curated gene annotations
Measurement: association by literature curation

Any process that stops, prevents, or reduces the frequency, rate or extent of T cell death by apoptotic process. (Gene Ontology, GO_0070233)

Genes (17):
- RORC (RAR related orphan receptor C)
- DOCK8 (dedicator of cytokinesis 8)
- GPAM (glycerol-3-phosphate acyltransferase, mitochondrial)
- ADA (adenosine deaminase)
- HIF1A (hypoxia inducible factor 1 subunit alpha)
- CCL5 (C-C motif chemokine ligand 5)
- CD27 (CD27 molecule)
- BMP4 (bone morphogenetic protein 4)
- RAG1 (recombination activating 1)
- IDO1 (indoleamine 2,3-dioxygenase 1)
- PIP (prolactin induced protein)
- JAK3 (Janus kinase 3)
- SLC46A2 (solute carrier family 46 member 2)
- PRKCQ (protein kinase C theta)
- TSC22D3 (TSC22 domain family member 3)
- FADD (Fas associated via death domain)
- BLM (BLM RecQ like helicase)

Link: http://amigo.geneontology.org/amigo/term/GO:0070233
